Organism: Mus musculus
Source: RegNetwork

Targets (2):
Ewsr1 Rela

Regulator: Ankrd7 (ankyrin repeat domain 7)
